Organism: Rattus norvegicus
Source: Rat Genome Database Pathway Ontology annotations
Evidence codes: ISO sequence orthology

Genes annotated directly: ISO from SMPDB (59):
- Mylk (myosin light chain kinase)
- Sntb1 (syntrophin, beta 1)
- Tnni2 (troponin I2, fast skeletal type)
- Atp2a2 (ATPase sarcoplasmic/endoplasmic reticulum Ca2+ transporting 2)
- Cacna1g (calcium voltage-gated channel subunit alpha1 G)
- Scn5a (sodium voltage-gated channel alpha subunit 5)
- Atp1a4 (ATPase Na+/K+ transporting subunit alpha 4)
- Hcn4 (hyperpolarization activated cyclic nucleotide-gated potassium channel 4)
- Cacna1h (calcium voltage-gated channel subunit alpha1 H)
- Kcnip2 (potassium voltage-gated channel interacting protein 2)
- Calm1 (calmodulin 1)
- Atp1b1 (ATPase Na+/K+ transporting subunit beta 1)
- Sntb2 (syntrophin, beta 2)
- Abcc9 (ATP binding cassette subfamily C member 9)
- Cacna2d2 (calcium voltage-gated channel auxiliary subunit alpha2delta 2)
- Atp1a1 (ATPase Na+/K+ transporting subunit alpha 1)
- Atp1b4 (ATPase Na+/K+ transporting family member beta 4)
- Pln (phospholamban)
- Fxyd2 (FXYD domain-containing ion transport regulator 2)
- Itpr1 (inositol 1,4,5-trisphosphate receptor, type 1)
- Abcc8 (ATP binding cassette subfamily C member 8)
- Cacna1c (calcium voltage-gated channel subunit alpha1 C)
- Tnni1 (troponin I1, slow skeletal type)
- Atp1a3 (ATPase Na+/K+ transporting subunit alpha 3)
- Plcb1 (phospholipase C beta 1)
- Kcnj8 (potassium inwardly-rectifying channel, subfamily J, member 8)
- Atp1b3 (ATPase Na+/K+ transporting subunit beta 3)
- Agtr1a (angiotensin II receptor, type 1a)
- Snta1 (syntrophin, alpha 1)
- Tnnt2 (troponin T2, cardiac type)
- Atp1a2 (ATPase Na+/K+ transporting subunit alpha 2)
- Kcnq1 (potassium voltage-gated channel subfamily Q member 1)
- Kcne1 (potassium voltage-gated channel subfamily E regulatory subunit 1)
- Prkar1a (protein kinase cAMP-dependent type I regulatory subunit alpha)
- Tnnt3 (troponin T3, fast skeletal type)
- Kcnj11 (potassium inwardly-rectifying channel, subfamily J, member 11)
- Kcnj4 (potassium inwardly-rectifying channel, subfamily J, member 4)
- Atp1b2 (ATPase Na+/K+ transporting subunit beta 2)
- Tnnc2 (troponin C2, fast skeletal type)
- Prkaca (protein kinase cAMP-activated catalytic subunit alpha)
- Kcnd3 (potassium voltage-gated channel subfamily D member 3)
- Kcnk1 (potassium two pore domain channel subfamily K member 1)
- Adrb1 (adrenoceptor beta 1)
- Kcna5 (potassium voltage-gated channel subfamily A member 5)
- Tnnt1 (troponin T1, slow skeletal type)
- Ryr2 (ryanodine receptor 2)
- Cacnb1 (calcium voltage-gated channel auxiliary subunit beta 1)
- Kcnj2 (potassium inwardly-rectifying channel, subfamily J, member 2)
- Tnnc1 (troponin C1, slow skeletal and cardiac type)
- Chrm2 (cholinergic receptor, muscarinic 2)
- Tpm2 (tropomyosin 2)
- Kcnj5 (potassium inwardly-rectifying channel, subfamily J, member 5)
- Kcnh2 (potassium voltage-gated channel subfamily H member 2)
- Kcne2 (potassium voltage-gated channel subfamily E regulatory subunit 2)
- Dlg1 (discs large MAGUK scaffold protein 1)
- Tpm1 (tropomyosin 1)
- Tnni3 (troponin I3, cardiac type)
- Kcnj3 (potassium inwardly-rectifying channel, subfamily J, member 3)
- Slc8a1 (solute carrier family 8 member A1)

Pathway: mexiletine pharmacodynamics pathway
The pathway of mexiletine-target interaction and of the biochemical or physiological responses to drug. The drug is a non-selective voltage-gated sodium channel blocker  antiarrhythmic agent. Genetic variations can cause differences in the response of the organism to the drug.
Identifier: PW:0002339
Parent terms: is a mexiletine drug pathway
